Organism: Mus musculus
Source: CellMarker 2.0
Tissue: Heart
Condition: normal

Marker genes (3):
- Itga1 (integrin alpha 1): experiment (PMID 26618511)
- Itga5 (integrin alpha 5 (fibronectin receptor alpha)): experiment (PMID 26618511)
- Itga6 (integrin alpha 6): experiment (PMID 26618511)

Cell type: Ventricular trabecular cell, Heart
Cell Ontology: UBERON:0001083
Papers: Differential Expression Levels of Integrin alpha6 Enable the Selective Identification and Isolation of Atrial and Ventricular Cardiomyocytes. PloS one 2015 (PMID 26618511)
